# somatic neuron

Organism: Caenorhabditis elegans
Source: Alliance of Genome Resources curated wild-type expression
Further genes annotated only to more specific terms: 1130

neuron of the somatic nervous system.

Genes expressed here (44):
- tap-1 (TGF-beta-activated kinase 1 and MAP3K7-binding protein 1): (Nematoda Life Stage, in situ reporter) PMID:16049479
- ins-4 (putative insulin-like peptide beta-type 1): (Nematoda Life Stage, in situ reporter) PMID:23539137
- let-7 (ncRNA): (Nematoda Life Stage, in situ reporter) PMID:18981266
- mir-82 (miscRNA): (Nematoda Life Stage, in situ reporter) PMID:18981266
- mir-83 (ncRNA): (Nematoda Life Stage, in situ reporter) PMID:18981266
- mir-228 (ncRNA): (Nematoda Life Stage, in situ reporter) PMID:18981266
- ins-15 (INSulin related): (Nematoda Life Stage, in situ reporter) PMID:23539137
- mir-54 (ncRNA): (Nematoda Life Stage, in situ reporter) PMID:18981266
- wwp-1 (E3 ubiquitin-protein ligase wwp-1): (Nematoda Life Stage, in situ reporter) PMID:16049479
- mir-2 (ncRNA): (Nematoda Life Stage, in situ reporter) PMID:18981266
- did-2 (Charged multivesicular body protein 1b): (Nematoda Life Stage, in situ reporter) PMID:16049479
- mir-392 (ncRNA): (Nematoda Life Stage, in situ reporter) PMID:18981266
- mir-242 (ncRNA): (Nematoda Life Stage, in situ reporter) PMID:18981266
- ins-26 (INSulin related): (Nematoda Life Stage, in situ reporter) PMID:23539137
- mir-234 (ncRNA): (Nematoda Life Stage, in situ reporter) PMID:18981266
- ins-30 (INSulin related): (Nematoda Life Stage, in situ reporter) PMID:23539137
- pacs-1 (Phosphofurin acidic cluster sorting protein 2): (Nematoda Life Stage, in situ reporter) PMID:16049479
- mir-57 (ncRNA): (Nematoda Life Stage, in situ reporter) PMID:18981266
- ins-7 (Insulin-like peptide 7;putative insulin-like peptide beta-type 4): (Nematoda Life Stage, in situ reporter) PMID:23539137
- ins-5 (Putative insulin-like peptide beta-type 6): (Nematoda Life Stage, in situ reporter) PMID:23539137
- mir-90 (ncRNA): (Nematoda Life Stage, in situ reporter) PMID:18981266
- ccch-1 (C3H1-type domain-containing protein): (Nematoda Life Stage, in situ reporter) PMID:21611156
- mir-59 (ncRNA): (Nematoda Life Stage, in situ reporter) PMID:18981266
- mir-56 (ncRNA): (Nematoda Life Stage, in situ reporter) PMID:18981266
- lin-4 (ncRNA): (Nematoda Life Stage, in situ reporter) PMID:18981266
- ins-10 (INSulin related): (Nematoda Life Stage, in situ reporter) PMID:23539137
- alg-2 (Protein argonaute-1): (Nematoda Life Stage, in situ reporter) PMID:22448270
- ins-17 (Insulin-like peptide 17): (Nematoda Life Stage, in situ reporter) PMID:23539137
- mir-51 (ncRNA): (Nematoda Life Stage, in situ reporter) PMID:18981266
- alg-1 (Protein argonaute-1): (Nematoda Life Stage, immunohistochemistry) PMID:22448270
- ins-18 (INSulin related): (Nematoda Life Stage, in situ reporter) PMID:23539137
- mir-231 (ncRNA): (Nematoda Life Stage, in situ reporter) PMID:18981266
- ins-1 (Insulin-like peptide INSL5): (Nematoda Life Stage, in situ reporter) PMID:23539137
- fshr-1 (G-protein coupled receptors family 1 profile domain-containing protein): (Nematoda Life Stage, in situ reporter) PMID:16049479
- mir-76 (ncRNA): (Nematoda Life Stage, in situ reporter) PMID:18981266
- mir-52 (ncRNA): (Nematoda Life Stage, in situ reporter) PMID:18981266
- mir-268 (ncRNA): (Nematoda Life Stage, in situ reporter) PMID:18981266
- glb-10 (Globin domain-containing protein): (Nematoda Life Stage, in situ reporter) PMID:16049479
- apa-2 (AP-2 complex subunit alpha): (Nematoda Life Stage, in situ reporter) PMID:16049479
- ins-28 (INSulin related): (Nematoda Life Stage, in situ reporter) PMID:23539137
- mir-241 (ncRNA): (Nematoda Life Stage, in situ reporter) PMID:18981266
- ins-8 (INSulin related): (Nematoda Life Stage, in situ reporter) PMID:23539137
- mir-71 (ncRNA): (Nematoda Life Stage, in situ reporter) PMID:18981266
- mir-53 (ncRNA): (Nematoda Life Stage, in situ reporter) PMID:18981266

Identifier: WBbt:0006752
Parent terms: is a neuron; part of somatic nervous system
Child terms with annotated genes: ventral cord neuron (714); nerve ring neuron (617)
